Cell type: Cancer stem-like cell, Undefined, Colorectal Cancer
Species: Homo sapiens
Database: CellMarker 2.0
Papers: Autophagy promotes resistance to photodynamic therapy-induced apoptosis selectively in colorectal cancer stem-like cells. Autophagy 2014 (PMID 24905352)
Tissue: Undefined
Condition: Colorectal Cancer

Marker genes (1):
- PROM1 (prominin 1): reported as CD133; experiment (PMID 24905352)
